Gene group: Casein kinase 2 alpha family (CSNK2A)
Species: Homo sapiens
Database: HGNC gene groups
Description: The Casein kinase 2 alpha family encodes the catalytic subunits of CK2. Structurally, mammalian CK2 is a tetrameric enzyme, composed of two catalytic and two regulatory subunits. The catalytic ones might be represented either by alpha or alpha prime, very similar but encoded by two different genes, CSNK2A1 and CSNK2A2. CSNK2A3 also has the potential to function as catalytic subunit of CK2. It is an intronless retrogene that encodes a protein with 98% identity to CSNK2A1 that was previously annotated as a pseudogene (CSNK2A1P). References: PMID:20625391, PMID:33994545.
Identifier: HGNC group 3781
Parent terms: subgroup of Casein kinase 2 subunits (CSNK2)

Members (3):
- CSNK2A1 (casein kinase 2 alpha 1)
- CSNK2A2 (casein kinase 2 alpha 2)
- CSNK2A3 (casein kinase 2 alpha 3)
